# Gastroenteritis

Organism: Homo sapiens
Source: Enrichr library Jensen DISEASES
Set type: genes associated with a disease
Resource: http://diseases.jensenlab.org/

Genes (45):
- ASZ1 (ankyrin repeat, SAM and basic leucine zipper domain containing 1)
- ATP12A (ATPase H+/K+ transporting non-gastric alpha2 subunit)
- ATP4A (ATPase H+/K+ transporting subunit alpha)
- BAG6 (BAG cochaperone 6)
- CD248 (CD248 molecule)
- CD300LB (CD300 molecule like family member b)
- CD300LD (CD300 molecule like family member d)
- CD40LG (CD40 ligand)
- CD79A (CD79a molecule)
- CDK2AP1 (cyclin dependent kinase 2 associated protein 1)
- CHCHD5 (coiled-coil-helix-coiled-coil-helix domain containing 5)
- CLIC1 (CLIC family member 1)
- COLQ (collagen like tail subunit of asymmetric acetylcholinesterase)
- CRP (C-reactive protein)
- EPGN (epithelial mitogen)
- ERICD (E2F1-regulated inhibitor of cell death)
- FUT2 (fucosyltransferase 2 (H blood group))
- GPANK1 (G-patch domain and ankyrin repeats 1)
- HBG1 (hemoglobin subunit gamma 1)
- HSA-MIR-2116-5P
- MRPL58 (mitochondrial ribosomal protein L58)
- NONO (non-POU domain containing octamer binding)
- OR1L1 (olfactory receptor family 1 subfamily L member 1)
- PHB2 (prohibitin 2)
- PLOD2 (procollagen-lysine,2-oxoglutarate 5-dioxygenase 2)
- PLXNA1 (plexin A1)
- PPT2 (palmitoyl-protein thioesterase 2)
- PRKCSH (PRKCSH beta subunit of glucosidase II)
- PRSS57 (serine protease 57)
- SDSL (serine dehydratase like)
- SEMG1 (semenogelin 1)
- SH2D3A (SH2 domain containing 3A)
- SLC50A1 (solute carrier family 50 member 1)
- SNHG32 (small nucleolar RNA host gene 32)
- SPECC1 (sperm antigen with calponin homology and coiled-coil domains 1)
- SPI1 (Spi-1 proto-oncogene)
- ST8SIA2 (ST8 alpha-N-acetyl-neuraminide alpha-2,8-sialyltransferase 2)
- STX1A (syntaxin 1A)
- STX2 (syntaxin 2)
- SULT1A3 (sulfotransferase family 1A member 3)
- SUMF2 (sulfatase modifying factor 2)
- TFF3 (trefoil factor 3)
- TGM3 (transglutaminase 3)
- TRH (thyrotropin releasing hormone)
- XK (X-linked Kx blood group antigen, Kell and VPS13A binding protein)
